Organism: Homo sapiens
Source: Harmonizome dataset HMDB Metabolites of Enzymes
Set type: metabolite
Association: protein-metabolite associations by manual literature curation
Measurement: association by literature curation

Genes (34):
- APOA4 (apolipoprotein A4)
- MTTP (microsomal triglyceride transfer protein)
- APOC3 (apolipoprotein C3)
- APOB (apolipoprotein B)
- APOA5 (apolipoprotein A5)
- PLB1 (phospholipase B1)
- MOGAT1 (monoacylglycerol O-acyltransferase 1)
- LIPG (lipase G, endothelial type)
- LIPA (lipase A, lysosomal acid type)
- PNPLA4 (patatin like domain 4, phospholipase and triacylglycerol lipase)
- LPL (lipoprotein lipase)
- LIPC (lipase C, hepatic type)
- DGAT2 (diacylglycerol O-acyltransferase 2)
- CPT1B (carnitine palmitoyltransferase 1B)
- MGLL (monoglyceride lipase)
- DGAT1 (diacylglycerol O-acyltransferase 1)
- P4HB (prolyl 4-hydroxylase subunit beta)
- MOGAT2 (monoacylglycerol O-acyltransferase 2)
- APOA1 (apolipoprotein A1)
- APOE (apolipoprotein E)
- PNPLA3 (patatin like domain 3, 1-acylglycerol-3-phosphate O-acyltransferase)
- CETP (cholesteryl ester transfer protein)
- CPT1A (carnitine palmitoyltransferase 1A)
- CPT2 (carnitine palmitoyltransferase 2)
- PNLIPRP1 (pancreatic lipase related protein 1)
- CEL (carboxyl ester lipase)
- CD36 (CD36 molecule (CD36 blood group))
- SLC27A1 (solute carrier family 27 member 1)
- MOGAT3 (monoacylglycerol O-acyltransferase 3)
- PNLIPRP2 (pancreatic lipase related protein 2 (gene/pseudogene))
- LIPE (lipase E, hormone sensitive type)
- LIPF (lipase F, gastric type)
- PNLIP (pancreatic lipase)
- CES1 (carboxylesterase 1)

Set: TG(22:1(13Z)/18:4(6Z,9Z,12Z,15Z)/24:1(15Z))
Link: http://www.hmdb.ca/metabolites/HMDB51817
